Organism: Homo sapiens
Source: Probes & Drugs

Targets (11):
- PIK3CB (phosphatidylinositol-4,5-bisphosphate 3-kinase catalytic subunit beta): biochemical pActivity 7.34
- PIK3CA (phosphatidylinositol-4,5-bisphosphate 3-kinase catalytic subunit alpha): inhibitor; biochemical pActivity 8.7
- MLST8 (MTOR associated protein MLST8): biochemical pActivity 7.16
- RPTOR (regulatory associated protein of MTOR complex 1): biochemical pActivity 7.16
- PIK3R2 (phosphoinositide-3-kinase regulatory subunit 2): inhibitor; drug target
- PIK3CD (phosphatidylinositol-4,5-bisphosphate 3-kinase catalytic subunit delta): biochemical pActivity 8.52
- PIK3CG (phosphatidylinositol-4,5-bisphosphate 3-kinase catalytic subunit gamma): inhibitor; biochemical pActivity 8.0
- PIK3R1 (phosphoinositide-3-kinase regulatory subunit 1): inhibitor; drug target
- MTOR (mechanistic target of rapamycin kinase): inhibitor; biochemical pActivity 7.15; cellular pActivity 7.16
- PIK3R3 (phosphoinositide-3-kinase regulatory subunit 3): inhibitor; drug target
- PIK3R5 (phosphoinositide-3-kinase regulatory subunit 5): inhibitor; drug target

Compound: paxalisib
